Gene set: HT1197
Species: Homo sapiens
Database: Harmonizome dataset CCLE Cell Line Gene CNV Profiles
Set type: cell line
Association: gene-cell line associations by copy number variation of gene across cell lines
Measurement: copy number variation by microarray

High copy number (433):
CFAP418, MAPRE2, SPTLC2, PTEN, STARD13, COL6A4P2, NKAIN2, UBE2MP1, PCNA, TMEM230, PCNA-AS1, LINC01433, LOC643406, LINC00658, SLC23A2, PRND, PRNP, PRNT, ADRA1D, RASSF2, SLC4A11, CENPB, CDC25B, ITPA, SPEF1,
AP5S1, LINC00654, GFRA4, ADAM33, ATRN, SMOX, SIGLEC1, DNAAF9, MIR103A2, MIR103B2, PANK2, MAVS, RNF24, ISM1-AS1, ISM1, GPCPD1, DDRGK1, LZTS3, FASTKD5, AVP, UBOX5, UBOX5-AS1, OXT, SPTLC3, MRPS26,
GNRH2, CHGB, LRRN4, TRMT6, BMP2, SHLD1, FERMT1, CRLS1, MCM8, NAA20, RIN2, VXN, FGGY, NDUFAF5, FLRT3, ESF1, CWF19L2, DEFB129, DEFB128, DEFB132, DEFB126, TRIB3, ZCCHC3, NRSN2, SOX12,
DEFB127, STK35, SIRPA, PDYN, TGM3, TGM6, SNORD119, SNRPB, ZNF343, TMC2, MIR1292, SNORD57, SNORA51, SNORD56, SNORD86, NOP56, SNORD110, IDH3B, TMEM239, C20orf141, PCED1A, CPXM1, LOC100130264, EBF4, VPS16,
PTPRA, PROKR2, ADISSP, HSPA12B, SCP2D1-AS1, SCP2D1, LINC00652, LOC100270804, HAO1, TMX4, TASP1, BTBD3, CRNKL1, MIR3192, LINC00851, DZANK1, UPF2, RBBP9, POLR3F, SEC23B, SMIM26, JAG1, MKKS, SNAP25, LAMP5,
PROSER2-AS1, PROSER2, SLX4IP, DTD1, ENTPD6, MIR511, SEL1L2, CDS2, SIRPD, FKBP1A, FKBP1A-SDCBP2, SDCBP2, SDCBP2-AS1, SNPH, NSFL1C, RBCK1, TCF15, SRXN1, CSNK2A1, SLC52A3, SIRPB2, TBC1D20, C20orf202, TMEM74B, PSMF1,
FAM110A, ANGPT4, RSPO4, LOC100289473, SIRPG, PYGB, SLC24A3, MGME1, OVOL2, SNX5, SNORD17, KAT14, PET117, LINC02167, RNA5SP411, LOC339593, ANKEF1, PAK5, SNAP25-AS1, GGTLC1, KIAA1217, VSX1, NCOR1P1, LOC284798, ACSS1,
CST7, APMAP, SYNDIG1, FLJ33581, NRIP1, KIZ, C20orf96, RAD21L1, EPSTI1, SCRT2, CST2, BANF2, BFSP1, NANP, CST1, ABHD12, NKX2-4, INSM1, RALGAPA2, CST5, MIR663A, MIR663AHG, FAM182B, MACROD2-AS1, DSTN,
ZNF337, RRBP1, XRN2, PCSK2, ZNF133, NKX2-2, DEFB125, MRC1, NINL, CFAP61, CST9L, CST4, CST9, CST3, CSTL1, CST13P, CST11, PAX1, IGSF11, LINC01432, NAPB, GZF1, NXT1, LINC00656, KIF16B,
LOC146481, OTOR, SNRPB2, SSTR4, THBD, CST8, CD93, LOC100130700, LOC284788, LINC00261, FOXA2, LOC283914, EFHC2, TMEM64, GINS1, ABCA4, PLCB1, PLCB4, DPRX, LOC284379, MIR520G, MIR520D, MIR517B, MIR518A2, MIR516B1,
MIR518D, MIR517C, MIR521-1, MIR522, MIR527, MIR518A1, MIR516A1, MIR518E, MIR520H, MIR519A1, MIR512-2, MIR1323, MIR512-1, MIR498, MIR515-1, MIR520E, MIR519E, MIR515-2, MIR519D, MIR523, MIR1283-1, MIR518C, MIR518B, MIR520F, MIR526B,
MIR518F, MIR521-2, MIR525, MIR520A, MIR526A1, MIR520B, MIR519C, MIR517A, MIR524, MIR520C, MIR1283-2, MIR516A2, MIR519A2, ZNF331, MIR526A2, MIR516B2, MIR519B, NLRP12, MIR371A, MIR371B, MIR373, MIR372, LOC100134868, LRRC4C, FAM182A,
CDH12, NYX, HIC2, DDX3X, USP9X, CASK, RPS4Y2, EIF1AY, TTTY10, RBMY2EP, RUNX3, TTTY13, CPQ, HTR1D, CLIC4, ID3, E2F2, TMEM191C, RPL11, ELOA, ELOA-AS1, LYPLA2, GALE, HMGCL, PITHD1,
FUCA1, MDS2, MIR378F, KDM5D, CNR2, BCORP1, TXLNGY, MIR4684, EPHA8, TTTY14, MIR4253, EPHB2, C1QC, C1QB, C1QA, HNRNPR, TEX46, MIR3115, IL22RA1, IFNLR1, KDM1A, LUZP1, NIPAL3, RCAN3, RCAN3AS,
STPG1, GRHL3, LOC284632, ALPL, MST1P2, LYRM1, WNT4, OPA1, TCEA3, ASAP3, ZBTB40, SRRM1, ZNF436-AS1, ZNF436, UTY, USP9Y, PI4KAP2, DDX3Y, RAP1GAP, THUMPD1, GYG2P1, DNAH3, ME3, TMSB4Y, SRSF10,
PNRC2, USP48, PRKY, MYOM3, NLGN4Y-AS1, NLGN4Y, NCMAP, SYF2, DCUN1D3, MIR548AC, TTTY15, AMELY, TBL1Y, LINC00317, LINC00320, LINC00308, LOC81691, LOC100506801, ACSM3, ERI2, GP2, UMOD, TTTY16, TTTY12, LDLRAD2,
CLK4, PDILT, TTTY18, TTTY11, TTTY19, LINC01141, PLA2G2F, FAM43B, MUL1, CAMK2N1, ACSM1, NBPF3, HP1BP3, SH2D5, KIF17, PINK1, DDOST, THOC3, HSPG2, RBMY3AP, GPR139, PLA2G2D, PLA2G5, OTUD3, PLA2G2E,
PLA2G2A, VWA5B1, PLA2G2C, UBXN10, KLHDC7A, EIF4G3, UBR4, RNF186

Low copy number (958):
DRC5, PCSK6, UBAP2L, LOC400958, RPS17, GOLGA6L9, NUGGC, STIM2, AARS2, ZNF92, DENND2B, STRIP1, AADAC, EEFSEC, STEAP1B, LOC728554, ASCL5, CYB5R1, ZBED6, FMOD, PCAT6, MGAT4EP, ADIPOR1, RABIF, TMEM183A,
PTPN7, SNRPE, KLHL12, MIR4735, GPR37L1, ADORA1, ZC3H11A, OPTC, BTG2-DT, BTG2, ARL8A, KDM5B, CHI3L1, CHIT1, PRELP, LAX1, SNORA77, LINC00260, UBE2T, PTPRVP, LGR6, ECE1, CDC42BPA, ARL17A, ARB2A,
NSFP1, CFHR2, RMND5A, RNF103-CHMP3, ZNF281, DNM3OS, MIR199A2, MIR214, MIR3120, MYOC, VAMP4, METTL13, PIGC, LINC00628, DDX59, ASPM, ZBTB41, IGFN1, TMEM9, PKP1, LAD1, RGS18, PHLDA3, MIR5191, INAVA,
PIK3C2B, MIR661, GPR25, RPS10P7, KIF21B, CACNA1S, EXOSC4, GRINA, PARP10, SPATC1, OPLAH, LOC148709, SOX13, LINC00303, KISS1, REN, ETNK2, GOLT1A, MYOG, ATP2B4, PPP1R12B, MIR181A1, MIR181B1, LHX9, C1orf53,
MDM4, TOP1P1, FMO6P, FMO2, GORAB, PRRX1, FMO3, MIR1295B, MIR1295A, CCNQP1, SELE, TNFSF4, TNFSF18, PRDX6, LOC730159, FASLG, ANKRD45, SUCO, KLHL20, C1orf105, SHISA4, METTL18, CFH, SNORD75, SNORD78,
SNORD44, GAS5-AS1, SNORD79, SNORD81, ZBTB37, GAS5, SNORD74, SNORD76, SNORD47, SNORD80, SNORD77, KIF14, TNNI1, CAMSAP2, MIR557, F13B, TNNT2, FIRRM, RNPEP, ELF3, SCYL3, TIMM17A, PLEC, KCNT2, ODR4,
OCLM, PRG4, TPR, RGS21, BCAS1, NBDY, PTPRC, ATP6V1G3, PRRC2C, FMO4, LINC00862, MIR1231, IPO9, CREG1, CENPL, RC3H1, MAEL, ILDR2, TADA1, POGK, SELL, MPC2, TIPRL, SFT2D2, ANKRD36BP1,
LOC100505918, PTGS2, XCL2, XCL1, FMO1, RGS13, MYBPH, FMO9P, ADCY10, RGS1, RYR3, PDC, MIR3121, FLJ23867, STX6, LINC01699, IER5, LRRN2, IVNS1ABP, GS1-279B7.1, LINC01142, NR5A2, LOC100505795, RCSD1, DARS2,
SLC9C2, NTMT2, MIR3119-1, MIR3119-2, GPA33, SERPINC1, SLC19A2, CCDC181, BLZF1, STYXL2, PPFIA4, TBX19, CRB1, CFHR5, LOC440700, DPT, MIR3658, MIR921, FAM78B, EDEM3, RNF2, TRMT1L, RGS2, LUZP2, LMOD1,
TSEN15, TOR3A, LHX4-AS1, TOR1AIP2, CEP350, ACBD6, SHCBP1L, RGS8, NAV1, LMX1A, CD247, F5, POU2F1, C1orf21, RASAL2-AS1, GPR161, GPR52, PLA2G4A, LINC00626, ATP1B1, TMCO1, HLA-DQB1, MIR1278, NCF2, SMG7-AS1,
SMG7, APOBEC4, ARPC5, COLGALT2, IQCH-AS1, C15orf61, RAB11A, FAM20B, SKOR1, CALML4, CLN6, FEM1B, MRPS14, QSOX1, MR1, RNASEL, ZNF648, DHX9, LOC284648, NEK7, LOC100506023, SEC16B, GLRX2, LCTL, KIAA0040,
DENND1B, NPHS2, SNAPC5, IGDCC4, SNORD16, SNORD18A, SNORD18C, SNORD18B, RPL4, SCARNA14, IGDCC3, TIPIN, PARP16, MIR4511, RGL1, HMCN1, DENND4A, RO60, ANGPTL1, AAGAB, IQCH, MIR4311, MAP2K5, TNN, SCARNA3,
RGS16, EYA1, BRINP3, TOR1AIP1, RGSL1, LINC00272, GLUL, TEDDM1, CLPX, CILP, LAMC1, LOC730102, MIR488, PDCD7, MPZL1, TEX35, MIR4424, C1orf220, SMAD6, DIS3L, CACYBP, UCHL5, SLC24A1, DPP8, UBAP1L,
KBTBD13, SPG21, ANKDD1A, RASL12, SLC51B, RALGPS2, CORO2B, GRHL2, MED26, DCAF6, LINC01347, PPIB, SNX22, RXRG, DNM3, SELP, PPP1R15B, ALDH9A1, PLEKHO2, PIF1, LAMC2, INTS14, MTFMT, ITGA11, SYT2,
NPL, MIR181A1HG, KIAA1614, CLDN10-AS1, ZWILCH, GOLGA6L6, HACD3, GOLGA8CP, CIAO2A, SNX1, RBPMS2, MIR1272, CSRP1, KIFAP3, MAP2K1, USP3, MEGF11, PIAS1, FAM163A, LRRC52, BRINP2, MGST3, LHX4, CACNA1E, CLDN10,
MIR4268, IDH1-AS1, IDH1, RPE, CRYGA, PCLAF, NBEAP1, PBX1, OAZ2, TMEM198, CHPF, MIR3132, MIR3131, TTLL4, WNT6, SLC23A3, CNOT9, WNT10A, ASIC4, CYP27A1, STK36, RNF25, PRKAG3, VIL1, DNPEP,
MIR26B, CTDSP1, SLC11A1, CRYBA2, ZFAND2B, BCS1L, ZNF142, ABCB6, SPEG, DES, CFAP65, LINC00608, GMPPA, RETREG2, MIR375, IHH, PLCD4, USP37, CDK5R2, FEV, LOC100129175, DNAJB2, ATG9A, TUBA4A, PTPRN,
MIR153-1, RESP18, GLB1L, TUBA4B, ANKZF1, STK16, PAPPA2, SPATS1, MIR4642, HNRNPU, SLC4A3, STK11IP, DAPK2, FBXL22, USP3-AS1, OBSL1, INHA, SMAD3, C2CD4A, LOC400794, LINC01193, LINC01341, C2CD4B, ZBTB18, FBXO9,
LOC646214, MROH9, MYL1, CRTC3, OR2T29, RASAL2, APH1B, LACTB, GSTA3, LOC440704, ADSS2, ASTN1, CXCR1, NHEJ1, TMBIM1, CATIP, CDC5L, CXCR2, COX20, MIR3916, VN1R5, ABL2, MIR4677, ZNF669, LINC02897,
AHCTF1, PGK2, CRISP3, CRISP2, VPS13C, GLYATL3, C6orf141, RHAG, GSTA4, CILK1, GCM1, HERC2P3, HDDC3, MAN2A2, FES, FURIN, PRC1-AS1, PRC1, PEX11A, WDR93, MESP1, PLIN1, ACADL, MAP2, C2orf80,
LOC100507443, CSNK1G1, KANSL1L, OR2B11, TRIP4, OR2W5, OR2C3, GCSAML-AS1, ZNF496, NMNAT2, GABARAPL3, RAB8B, CA12, RPS27L, TPM1, GSTA5, TICRR, SPMIP3, DESI2, AAMP, GPBAR1, PNKD, CNPPD1, CXCR2P1, RUFY4,
FARSB, ZNF695, ZNF124, ZNF670, TDRD5, GATB, SCCPDH, MIR628, PIGB, IL17F, MIR206, MIR133B, IL17A, MIR5685, RPS16P5, OR2M1P, OR2T8, OR2L8, OR2W3, OR2AK2, MCM3, PAQR8, EFHC1, LOC730101, CRISP1,
MMUT, CENPQ, ELOVL5, GSTA7P, ENPP4, ENPP5, MGC15885, MIR190A, RCCD1, UNC45A, OR2M5, TDRD6, ANKRD66, PLA2G7, SLC25A27, KIF7, DEFB113, DEFB110, DEFB112, DEFB114, DEFB133, ARPIN, MIR5094, NLRP3, PIKFYVE,
PTH2R, LANCL1, OR6F1, OR13G1, OR2G2, GCSAML, OR2G3, NSMCE3, NGRN, CIB1, TTLL13, KLHL31, LINC00928, ZNF774, CXADRP2, DRC8, LOC100289656, COP1, CHEK2P2, LOC255654, WHAMMP2, TFAP2D, ARPC2, CCDC140, MOGAT1,
IGFBP5, RPL37A, ZNF670-ZNF695, POLR2M, PIERCE2, RSL24D1, RAB27A, PYGO1, ADGRF5, LOC339529, OR11L1, OR14A16, OR2L2, PRTG, NMB, LINC00933, WDR73, SEC11A, SCAND2P, ZSCAN2, ALPK3, OR2L5, UBE2Q2P1, OR2L1P, ASB9P1,
KCNE4, BLM, MESP2, SV2B, IDH2, ANPEP, AP3S2, ARPIN-AP3S2, C15orf32, OR1C1, MEP1A, HCRTR2, GDPGP1, FOXB1, RHCG, MIR9-3, IQGAP1, GFRAL, LRRC1, TFB2M, CNST, TFAP2B, OR2G6, TNS1, PLEKHA6,
IGFBP2, MIR9-3HG, CCPG1, DNAAF4, ADGRF1, LOC100507217, TRIM58, OR2L3, TRAM2, ZNF280D, GCNT3, UNC80, OR14I1, ADGRF4, OPN5, ADGRF2P, CYP39A1, SEMA4B, FAM174B, ST8SIA2, CPS1, CPS1-IT1, LYPD8, TNP1, GREM1,
SCG5, POLG, HSP90AB4P, MIR586, CEP170, LINS1, ALDH1A3, ASB7, ARHGAP11A, CATSPERE, EPHA4, PAX3, SGPP2, MIR211, OR2T1, ACSL3, LINC00926, PECR, TMEM169, FAM81A, DNAAF4-CCPG1, MIR3175, LOC283710, KLF13, RUNX2,
OR2M4, OR2M3, OR2M2, OR2T12, OR2T33, BNIP2, TMEM14A, ZNF710, AQP9, RLBP1, ABHD2, FANCI, VPS33B, LINC00930, ATIC, FN1, NLRP2, SACK1B, TNFRSF21, PGBD2, NIBAN1, LINC01963, LOC100507472, OR4F4, SCG2,
XRCC5, SLTM, PDE8A, MTMR10, OR14C36, OR2M7, OR2T6, RFX7, FAN1, XPR1, CHD2, SPATA41, HERC2P7, GTF2A2, LOC145783, HERC2P9, WHAMMP3, RAB23, BAG2, GOLGA8IP, PTCHD4, ONECUT1, MINDY2, MRPL44, SERPINE2,
COL21A1, MIR3529, AEN, MIR7-2, MIR1179, SWT1, GABRA5, SELENOS, SDCCAG8, SNRPA1, PDCD6IPP2, AP1S3, GOLGA6L7, AGBL1-AS1, H3P6, MLIP-IT1, MIR1276, KLHL25, BMP5, OR2T4, WHAMMP1, SNORD116-8, PWAR1, SNORD116-19, SNORD116-21,
SNORD116-1, SNORD116-4, SNORD116-25, SNORD116-27, SNORD116-28, SNORD116-23, SNORD116-10, SNORD116-12, SNORD116-14, SNORD116-11, SNORD116-13, SNORD116-15, SNORD116-17, SNORD116-16, SNORD116-20, SNORD116-18, SNORD116-6, SNORD116-24, SNORD116-22, SNORD116-26, PWAR5, SNORD64, PWARSN, SNORD107, SNORD108,
SNORD115-1, SNORD115-2, RGMA, SNHG14, SNURF, SNORD115-3, NPAP1, SMARCAL1, UCK2, PKHD1, CCNB2, MIR2116, EFL1P1, TJP1, LYSMD4, DNM1P46, TTC23, GOLGA8EP, CERS3, TLN2, ARPP19, SNORD115-42, SNORD115-45, SNORD115-47, SNORD115-44,
TMCO5B, SNORD115-41, SNORD115-40, SNORD115-30, SNORD115-28, SNORD115-33, PWAR4, SNORD115-37, SNORD115-23, SNORD115-26, SNORD115-22, SNORD115-34, SNORD115-39, SNORD115-38, SNORD115-24, SNORD115-35, SNORD115-25, SNORD115-48, SNORD115-31, SNORD115-32, BEND6, WDFY1, LINC00052, NTRK3-AS1, MRPS11,
MRPL46, DET1, ISG20, MFGE8, LINC00924, MIR5702, LINC00929, MNS1, SNORD116-2, SNORD116-7, SNORD116-5, SNORD116-9, SNORD116-3, SNORD116-29, TUBGCP5, LRRC28, LOC100130451, GSTA1, LDHAL6B, MEF2A, RNF111, SNORD115-20, ADAM10, ZNF672, ZNF692,
SNORD115-27, TEX9, ATOSA, FAM124B, CUL3, HAPLN3, CHSY1, NIPA1, PWRN1, LOC646736, LETR1, DIRC3, SLC19A3, HERC2P10, NEDD4, KIAA1586, ZNF451, TINAG, SNORD115-16, SNORD115-19, SNORD115-14, SNORD115-18, SNORD115-17, SNORD115-13, SNORD115-15,
SNORD115-21, ANXA2, HERC2P2, MIR3124, RCAN2, LINC00607, ZNF609, SYNM, MIR4439, VWC2L-IT1, IRS1, MIR4715, SLC19A4P, MFF, MIR5703, TM4SF20, IER3IP1, DNM1P41, GOLGA6L5P, NR2F2, MIR1469, ZNF592, CFHR4, LEO1, TIPE3,
UBE3A, PGPEP1L, MIR4713, GSTA2, NDN, DCAF13P3, AP4E1, SOAT1, USP50, MKRN3, MIR4508, MIR4714, BARD1, COL4A3, OTUD7A, LOC283683, MIR548F2, MREG, SH3BP5L, ARRDC4, TNR, SLC28A1, MYO5A, OR2T34, NOS2,
VWC2L, BCL2L10, TMOD2, CGNL1, MAGEL2, LRRK1, SPPL2A, USP8
